immunodeficiency 24
Rattus norvegicus, Alliance of Genome Resources disease annotations

A severe combined immunodeficiency characterized by impaired proliferation of activated T and B cells in response to antigen receptor-mediated activation that has material basis in homozygous or compound heterozygous mutation in the CTPS1 gene on chromosome 1p34.2.

Identifier: DOID:0111938
Synonyms: COMBINED IMMUNODEFICIENCY DUE TO CTPS1 DEFICIENCY; CTPS1-RELATED CONDITION; IMD24; SCID due to CTPS1 deficiency; severe combined immunodeficiency due to CTPS1 deficiency
Parent terms: is a autosomal recessive disease; is a severe combined immunodeficiency
Evidence codes: IEA electronic annotation

Associated genes (1):
- Ctps1 (CTP synthase 1): implicated via orthology, IEA based on CTPS1 (Hsa), Ctps1 (Mmu)
